# arrhythmia

Organism: Homo sapiens
Source: Harmonizome dataset GWASdb SNP-Phenotype Associations
Set type: phenotype
Association: gene-phenotype associations by manual GWAS curation
Measurement: genetic association by data aggregation from genome-wide association and other genetic association studies

Any cardiac rhythm other than the normal sinus rhythm. Such a rhythm may be either of sinus or ectopic origin and either regular or irregular. An arrhythmia may be due to a disturbance in impulse formation or conduction or both. (Human Phenotype Ontology, HP_0011675)

Genes (463):
MYH6, STX4, KIAA1755, KAT8, CCDC141, CD46, FADS1, SYT10, SCN10A, ADGRD1, CHRM2, FLJ46010, FRMD4A, NKX2-5, BCL7C, STX1B, AKT3, RASGRF1, VKORC1, DDX10, CEP85L, RBPMS, SETD1A, ENTREP2, DCLK1,
AGXT2, DDAH1, CXCL9, CDKN3, MAPK6, GREB1, FBXL17, MAGI2, AHCYL2, GRM8, FNDC3B, FAM169A, PCMTD1, ZNF518A, RFX4, BMP3, CGREF1, LRRC4C, CAPZA1, DLGAP1, CYP4F2, PTBP2, CPNE8, ANGPT1, SLC35F1,
PXDNL, NOS1AP, TFPI, ITGAM, RBFOX1, FAM149B1, PDE11A, DNAJC21, CPNE5, TMEM135, PADI3, CYP2C9, ACTN4, CNTN5, GIGYF1, KCNMA1, LNPK, CLCNKA, OSBP2, KCNN3, SERPINI1, DCP1A, SMAD3, TMEM132D, DAB2IP,
FABP7, CA10, EFNA5, ARRB1, PRKG1, MAPK1, ST8SIA2, ZNF385D, ACYP2, DOCK4, ITPR2, CDH4, MAGI1, CHD6, CMYA5, KIAA1549L, PIEZO2, CTNNA2, ELAVL2, TP73, WDR86, LGALS4, CNPY3, PYCARD, LDAH,
ARHGEF3, NCEH1, FUS, FBXL19, TK1, PTK2, MYH11, MAP2, ANKRD33B, MBD5, ZFPM2, CACNA1C, PARP12, VWA3B, GALNT17, EBF1, SLC38A8, CSMD1, RALYL, TENM4, P2RX7, HS3ST4, MCPH1, LAMA1, KLHL21,
MTPN, GABRR1, NFIA, SEC31B, KLHL1, ALK, TCF21, TGFB2, TMEM87B, LINGO2, ITGA1, NCOA1, MAP3K5, CACNB2, PPP2R2B, BRIX1, ITGA9, SERPINB11, HSD17B12, CYFIP2, RAB40C, EML6, ACTA2, SGCZ, ALG9,
TCF7L1, NKAIN2, PIGQ, SSUH2, HCN4, LAMB1, PPM1H, CPQ, FAS, TBX5, TMEM232, RNLS, ANTXR1, ZNF516, TNFRSF10D, CLMN, AGPAT5, NCALD, TRIM67, BCKDK, OPCML, DLG2, GRM5, VAV3, TRPM5,
FAXC, PIP5K1B, SULT2A1, ATP1A2, IDE, RAD1, ZFHX3, SDHA, SPEG, ADORA3, SPEN-AS1, CRYAB, CENPO, TAFA2, NACA, PRPF3, ITGAX, NCKIPSD, SCN5A, TTC23L, PCSK5, IP6K2, MMS19, RNF40, ZNF385B,
MSI1, PRKCA, PPP4C, NAE1, SLC25A20, SYNE2, MAML2, SRCAP, CAV1, CYP2C18, PRR14, AOPEP, CYP2C19, ITGAL, SIPA1L1, BAZ2B, SLC25A45, GRIA1, SYDE2, GOSR2, VTI1A, BCL10, SLC12A9, SETBP1, ESR1,
KCTD1, HEATR5B, TKT, CYP2C8, CRIM1, UFSP1, CASQ2, CDKN1A, C1orf52, AP1G2, DEGS2, LOC646626, ATF1, WNT8A, CHRNB4, MARCHF10, C18ORF21, ARL5B, PLCE1, CES1, MTHFR, C1GALT1, LOC650157, PARP4, COL24A1,
RPRD1A, PEBP4, ERBB4, CISD2, TANC1, SNX29, HAVCR2, SPEF2, RNF103-CHMP3, ARHGAP24, CLSTN2, SUSD1, SLC10A7, ARHGAP25, ZCCHC24, ADAM17, SIN3A, SYCP2L, RAP1GAP2, OFCC1, GCH1, TMEFF2, RSPH6A, YWHAQ, NUCKS1,
THSD4, LRRC63, SLCO3A1, PTPN13, TCF7L2, CHL1, CACNA2D1, GALNT13, RAI14, GPC6, LRP1B, TMEM26, ZNF536, MCOLN2, PYGB, EPC1, CDH13, IAH1, ASAP2, FRMD6, PTPRT, PITX2, HPX, NGEF, ARID5B,
LDLRAD4, NRG1, IL12B, SPSB1, RSAD2, ASS1, CARINH, HOMEZ, SELENOI, LPAR6, PLSCR4, ROCK2, SLC2A4, CADPS, PART1, C1S, CDHR3, NFIB, ELANE, PRKCH, APOA2, DRD2, KCNIP4, NALF1, USP6NL,
KCNQ1, ORC4, GAD1, FSTL1, STAT3, PTPRM, TASP1, CDKL1, COL13A1, UBE3C, ZBTB16, BLOC1S5-TXNDC5, KRT13, SEPTIN9, CD48, HEG1, TMC3, IMPA2, TUBA8, SORBS1, CHKB, LOC285768, ROR2, RBM20, SDHB,
BTK, MYO16, NLRP11, NRG3, ZEB2, PCNX2, OCA2, CHRNA5, SPHKAP, LOC100131691, HTRA1, LOC441035, B3GAT1-DT, TET3, LYAR, NAV2, NPPA, FGG, GJA5, SOAT1, POU6F2, PAK5, FAM47E, TRAF1, LAPTM4B,
RAPGEF3, ABL2, VPS13B, DLGAP5, IL1RAP, FXN, LGR5, DHX33, OR2L13, WT1, NLRP12, TBC1D1, RYR2, WNK2, RAB3GAP1, BCL2, SORCS1, FSTL5, TGFBR3, COPS5, SNTG1, KCTD10, KCNC2, EPHB1, OR1I1,
STARD3NL, TLK1, PCSK6, ANK3, PKHD1, CDH8, ADGRV1, ACER3, PRDM16, BUB1B, SERPINA2, RNF157, IGFBP7, DARS1, C8orf34, ABAT, IRS1, CLCN6, LRFN5, SPTA1, HGD, FARS2, CHRM3, NMNAT2, MYOCD,
BRINP3, IL6R, PMVK, SLC2A10, UPB1, ADAMTS18, LIPA, ADRB3, BAZ1B, CDKN2B-AS1, GHSR, KCNH8, GAS7, PLXNA4, CPA6, ACSM1, HIF1A, CSF3R, IGSF21, APOB, GABRA4, TERF1, LPAR1, RUNX1, CABIN1,
MSH3, TRIM55, IKBKB, DEPTOR, COL4A1, NUCB2, PDE8A, FOXO1, TTN, ABCB1, CPS1, TNFRSF9, GNAI1

Link: http://jjwanglab.org/gwasdb/gwasdb2/gwasdb2/go_trait/HP:0011675
